heterotypic cell-cell adhesion
Homo sapiens, miEAA, miRPathDB GO Biological process mature

microRNAs (5):
- hsa-miR-143-3p
- hsa-miR-29a-3p
- hsa-miR-29b-3p
- hsa-miR-29c-3p
- hsa-miR-34a-5p
